Organism: Homo sapiens
Source: Enrichr library Rummagene signatures
Set type: gene sets mined from supplementary tables of open-access papers
Resource: https://rummagene.com/

Labelled down (929):
ABCA1, ABCD4, ABI3, ABL1, ABLIM1, ACAP2, ACVR1C, ADAM12, ADAM19, ADAMTS12, ADAMTS14, ADAMTS15, ADAMTS3, ADAMTS4, ADAMTS5, ADAMTS6, ADAMTSL1, ADD2, ADD3, ADGRG1, ADGRL2, ADGRL4, ADM2, ADORA1, ADRA1D,
ADRA2A, ADSS1, AEBP1, AFF3, AGT, AK5, AKAP12, ALDH1A3, ALDOC, AMDHD2, AMIGO2, ANK2, ANKRD37, ANKZF1, ANO1, ANO7, ANXA10, AP3M2, APH1A, APLN, APOBEC3B, APOBEC3D, APOBEC3F, APOBEC3G, APOBEC3H,
APOL6, APOLD1, AQP1, ARFGEF3, ARHGAP22, ARHGAP28, ARHGAP42, ARHGEF16, ARHGEF2, ARHGEF40, ARID1B, ARL4C, ARRDC3, ARRDC4, ARSI, ASNS, B3GALNT1, B4GALNT3, BAALC, BACH1, BACH2, BBC3, BCAT1, BCL3, BDKRB1,
BDKRB2, BEND5, BGLAP, BHLHE40, BHLHE41, BICDL2, BMF, BMP2, BMP3, BMPER, BOC, BST2, BUB1, C1GALT1, C1QTNF3, C1QTNF6, C9, CA12, CA9, CACNA2D1, CACNB4, CADM1, CALB2, CAMK2A, CAMKK1,
CARD10, CASQ1, CAVIN4, CBLB, CBS, CCDC15, CCIN, CCKAR, CCL2, CCN5, CD200, CD274, CD36, CD44, CD55, CD68, CD74, CDC42SE1, CDCA2, CDCP1, CDH15, CDH18, CDH2, CDH6, CDK4,
CDKN1B, CDKN2A, CDKN2B, CDON, CEACAM21, CELF2, CELF6, CELSR1, CENPA, CENPF, CENPU, CEP120, CEP170, CEP250, CFAP20DC, CFAP44, CFB, CFI, CGNL1, CH25H, CHAC1, CHI3L1, CHRM2, CHRM3, CHRNA1,
CHST1, CIART, CIITA, CISH, CIT, CKS1B, CLCA2, CLCN4, CLCN5, CLDN11, CLDN14, CLDN23, CLDN4, CLGN, CMKLR1, CMPK2, CNGA3, CNIH3, CNTNAP1, CNTNAP2, COL10A1, COL13A1, COL14A1, COL15A1, COL17A1,
COL24A1, COL6A6, COLEC12, COXFA4L2, CPA4, CPEB1, CPN2, CRABP2, CREB5, CRISPLD1, CSF1R, CSF2RB, CSGALNACT1, CSMD2, CTH, CTHRC1, CTNNA1, CTSS, CXCL12, CYFIP2, CYGB, CYTIP, CYTL1, DAB2, DACT1,
DACT3, DBF4, DBP, DCBLD2, DCHS1, DCLK1, DDIT3, DDIT4L, DDR2, DDX60, DENND2A, DHRS9, DISP1, DLC1, DLX2, DMKN, DNAAF19, DNALI1, DNER, DNM1, DOCK10, DOCK2, DOCK4, DOK3, DOK5,
DPF3, DPP4, DPYSL3, DRGX, DRP2, DTNA, DTWD2, DUSP2, DUSP6, DUSP8, DZANK1, E2F7, EBF3, EFNA5, EGF, EGR2, EGR3, EIF4EBP1, ELAPOR1, ELFN1, EMB, EME1, ENC1, ENO2, ENOX1,
ENPP1, ENTPD4, EPGN, EPHA5, EPHB2, ERCC6L, EREG, ERG, ERMN, ESM1, ESR1, ETV1, EVI2A, EVI2B, EXTL1, F2RL1, F2RL2, F3, FABP3, FAM107B, FAM13C, FAM167B, FAM20C, FBXL13, FCRLA,
FCRLB, FERMT1, FGF11, FHOD1, FHOD3, FIBCD1, FMN1, FNDC1, FOLR2, FOLR3, FOXD1, FOXP1, FOXQ1, FRMD5, FRRS1, FSCN2, FST, GABRB2, GALNT12, GALNT16, GALNT6, GAP43, GAS7, GASK1B, GATA6,
GBA1, GCKR, GDF15, GDF5, GDNF, GFPT2, GJA1, GJB2, GLIPR1, GLRB, GNG2, GOLM1, GPC6, GPCPD1, GPER1, GPNMB, GPR146, GPR183, GPR37, GPR39, GPR68, GPRC5B, GPT2, GRAMD4, GREM1,
GREM2, GRIN2A, GRK3, GRM1, GTPBP2, GULP1, HACE1, HAPLN1, HAS2, HBEGF, HECW2, HEG1, HELB, HELZ2, HERC6, HEY2, HGF, HHIPL2, HIVEP1, HJURP, HK2, HLA-DMB, HLA-DRA, HLA-DRB1, HLA-DRB3,
HLA-DRB4, HLA-DRB5, HMCN1, HMGA1, HMGA2, HMOX1, HOXA3, HOXA4, HPCAL1, HS3ST1, HSPA13, HSPB6, HTR2A, HTRA3, HYI, HYOU1, IARS1, IBSP, IER3, IFI27, IFI27L1, IFI27L2, IFI30, IFI35, IFI44,
IFI44L, IFIH1, IFIT1, IFIT1B, IFIT2, IFIT3, IFNE, IGF1, IGFBP1, IGFBP3, IGFBP5, IGSF1, IL11, IL12A, IL1B, IL6, IMMP1L, INA, INHBA, INHBE, INKA2, INPP4B, INSRR, INSYN2B, IQCJ,
IRAK2, ISG15, ISLR2, ITGA2, ITGA3, ITGB3, ITGB3BP, JAG2, JUN, KALRN, KANK4, KCNAB1, KCNC4, KCND1, KCND2, KCNG1, KCNN4, KCNQ5, KCTD4, KDM6A, KDM7A, KIAA1549L, KIAA1755, KIF18B, KIF20A,
KIF20B, KIF24, KIF26B, KIF2C, KIF4A, KIF4B, KIF9, KIFC1, KIT, KLF11, KLF12, KLHDC7B, KRT15, KRT16, KRT17, KRT18, KRT19, KRT33A, KRT81, KRT9, KRTAP1-1, KRTAP1-3, KRTAP1-4, KRTAP1-5, KY,
LACC1, LAMA3, LAMA4, LAMB1, LAMB3, LAMC2, LAPTM5, LARGE1, LARP6, LBR, LDB2, LFNG, LGR4, LHX9, LIF, LIME1, LIPG, LMNB1, LMO2, LMO4, LNP1, LOXL2, LOXL3, LPCAT2, LPXN,
LRIG1, LRRC15, LRRC17, LRRC32, LRRC49, LRRC4C, LRRN1, LRRN4CL, LRRTM2, LTC4S, LTF, LUM, LURAP1L, LXN, LY96, LYPD1, MAD1L1, MAF, MAFB, MALL, MAMLD1, MAMSTR, MANBA, MAP3K7CL, MARCKSL1,
MASP1, MATN2, MBP, MCHR1, MCM10, MCM2, MDK, MEDAG, MEST, MET, MFSD1, MICAL2, MKI67, MLC1, MLLT11, MMP1, MMP14, MMP16, MMP2, MMRN2, MNMIP1, MNS1, MOCOS, MOV10, MPP2,
MSC, MTHFD2, MX1, MX2, MYB, MYBL1, MYBL2, MYBPH, MYCT1, MYH15, MYO5B, MYOCD, NALF1, NCAPG, NCKAP5, NDNF, NDP, NECTIN1, NEFM, NEK10, NEK2, NEK7, NES, NET1, NGEF,
NGF, NGFR, NHS, NHSL2, NIBAN1, NLRP1, NLRP3, NMB, NMT2, NOX4, NPC1, NPTX1, NR1D1, NR1D2, NR2C2, NR3C1, NR3C2, NRG1, NRP1, NTM, NTNG1, NTRK1, NTSR1, NUDT6, NXNL2,
NXPE2, NXPH4, OAS1, OAS2, OAS3, OASL, OCLN, OLFM2, OLFML1, OPCML, OSBP2, OSBPL3, OSBPL6, P2RX6, P4HA1, P4HA2, P4HA3, PADI1, PADI2, PAK3, PALMD, PAPPA2, PARP12, PARP8, PARP9,
PBX1, PCDH1, PCDH19, PCDHB5, PCDHGC5, PCK2, PCNX2, PCOLCE2, PCSK1, PDCD1LG2, PDE11A, PDE3B, PDE4B, PDE4C, PDGFC, PDK1, PDLIM3, PDPN, PDZRN3, PER2, PER3, PFKFB3, PFKFB4, PFKP, PHEX,
PHGDH, PHLDA1, PHLDB2, PI16, PIM1, PIP5KL1, PKIA, PKP1, PLA2G4A, PLAT, PLAU, PLAUR, PLCH2, PLCXD2, PLEKHF1, PLEKHG4, PLEKHN1, PLOD2, PLPP4, PLPPR4, PLXDC2, PLXNA4, PNPLA3, PORCN, POSTN,
POU2F2, PPFIA4, PPP1R14C, PRCD, PRDM1, PRDM16, PRICKLE1, PRNP, PRRT2, PRSS35, PRSS53, PSAT1, PSD3, PSMB9, PSMG4, PSPH, PTGFR, PTGFRN, PTHLH, PTK7, PTN, PTPN22, PTPRB, PTPRE, PTPRF,
PTPRH, PTPRR, PXK, PYGM, QPRT, RAB20, RAB27B, RAB33A, RAB39B, RAB3A, RALA, RAPGEF4, RARRES1, RASA1, RASD2, RASEF, RASGEF1B, RBM24, RBPJ, RCOR2, RELN, RENBP, RFLNA, RFX2, RFX8,
RGMB, RGS3, RGS4, RGS7, RHOJ, RIPK4, RNF122, RPTN, RRAD, RRAGD, RSAD2, RTKN2, RTP4, RTTN, RUNX1, RUNX1T1, RXFP2, S100A2, S100B, SAMD12, SAMD3, SARDH, SBSN, SCARA5, SCD,
SCG2, SCIN, SCRG1, SCUBE1, SDC1, SDCCAG8, SEC16B, SEC61A2, SEMA3A, SEMA3C, SEMA4B, SEMA4C, SEMA5A, SEMA6D, SERINC5, SERPINB2, SERPINE1, SERPINE2, SERTAD2, SERTAD4, SESN2, SFRP2, SFRP4, SGO1, SH2D2A,
SH2D4A, SH3BP1, SH3BP2, SH3BP5, SH3RF2, SHC3, SHCBP1, SHISA2, SHMT2, SIGLEC15, SIM2, SIPA1L2, SLC12A8, SLC14A1, SLC16A4, SLC16A6, SLC16A9, SLC22A23, SLC22A3, SLC28A3, SLC2A13, SLC2A14, SLC2A3, SLC2A5, SLC37A2,
SLC38A5, SLC3A2, SLC45A3, SLC4A5, SLC4A7, SLC6A1, SLC6A9, SLC7A1, SLC7A11, SLC7A14, SLC7A5, SLC7A8, SLIT2, SLITRK6, SMO, SMURF2, SMYD3, SNAI1, SNX30, SOBP, SORCS2, SOX11, SOX9, SPAG4, SPHK1,
SPICE1, SPIN4, SPOCK1, SPX, SREBF1, SRGAP3, SSX2IP, ST3GAL6, ST6GALNAC5, ST8SIA1, ST8SIA4, ST8SIA5, STARD8, STAT1, STAT4, STK32B, STMN3, STRA6, STRIP2, STX1B, STXBP6, STYK1, SULF2, SUSD4, SVIL,
SYNJ2, SYT1, SYT7, SYTL2, TACC3, TBX3, TCF7, TEC, TEF, TENM2, TENM4, TENT5A, TENT5C, TFAP2A, TFAP4, TFPI2, TGFA, TGFB3, TGFBI, TGM2, THBD, THBS2, THEMIS2, THSD1, TIAM1,
TLCD4, TLE3, TLR3, TLR6, TM4SF1, TMC7, TMEM131L, TMEM144, TMEM14B, TMEM14C, TMEM14DP, TMEM14EP, TMEM200A, TMEM217, TMEM217B, TMEM231, TMEM26, TNC, TNFAIP6, TNFRSF11A, TNFRSF1B, TNIK, TNIP3, TOX2, TP63,
TPD52, TPPP3, TRAK1, TRH, TRIB3, TRIM14, TRIM6, TRIOBP, TRPA1, TRPC4, TSC22D2, TSHZ2, TSLP, TSPAN10, TSPAN2, TUBA4A, TUBB3, TUBE1, UACA, UAP1L1, UHRF1, UNC5B, USP18, USP41P, USP51,
UTS2, VDR, VEGFA, VEGFC, VLDLR, VSTM4, VWA1, VWA7, VWCE, VXN, WARS1, WNK4, WNT10B, WNT16, WNT2, WNT7B, XAF1, XYLT1, YARS1, ZC3H8, ZFPM2, ZMAT4, ZNF280B, ZNF292, ZNF365,
ZNF397, ZNF667, ZNF697, ZNF706

Gene set: PMC6344081-elife-40364-supp8.xlsx-Ctrl-Si-diff expressed-Down-Symbol
Study: PMC6344081
